Organism: Mus musculus
Source: Mouse Genome Informatics, Mammalian Phenotype annotations of single-gene genotypes

Genes whose perturbation gives this phenotype (27):
- Atf3 (activating transcription factor 3): Atf3<tm1Dron>/Atf3<tm1Dron> PMID:18794337
- Cd300a (CD300A molecule): Cd300a<tm1Shib>/Cd300a<tm1Shib> PMID:22826299
- Cd300lf (CD300 molecule like family member F): Cd300lf<tm1Toki>/Cd300lf<tm1Toki> PMID:23123064
- Cish (cytokine inducible SH2-containing protein): Cish<tm1.2Cdon>/Cish<tm1.2Cdon> PMID:23727894
- Dusp4 (dual specificity phosphatase 4): Dusp4<tm1Plev>/Dusp4<tm1Plev> PMID:21085614
- Exph5 (exophilin 5): Exph5<tm1Tiz>/Exph5<tm1Tiz> PMID:32240120
- Fbn1 (fibrillin 1): Fbn1<tm2.1Hcd>/Fbn1<+> PMID:24107997; Fbn1<tm3.1Hcd>/Fbn1<+> PMID:24107997
- Flg (filaggrin): Flg<ft>/Flg<ft> PMID:19349982
- Gpr84 (G protein-coupled receptor 84): Gpr84<tm1Lex>/Gpr84<tm1Lex> PMID:15993493
- Havcr1 (hepatitis A virus cellular receptor 1): Havcr1<tm1Vlcg>/Havcr1<tm1Vlcg> PMID:22144095
- Il17b (interleukin 17B): Il17b<Gt(371C12)Cmhd>/Il17b<Gt(371C12)Cmhd> PMID:25888259
- Il4 (interleukin 4): Il4<tm2.1Kubo>/Il4<tm2.1Kubo> PMID:21131966
- Itk (IL2 inducible T cell kinase): Itk<tm1Ljb>/Itk<tm1Ljb> PMID:19416854
- Lpar2 (lysophosphatidic acid receptor 2): Lpar2<tm1Dgen>/Lpar2<tm1Dgen> PMID:22427635
- Mefv (Mediterranean fever): Mefv<tm5.1(MEFV)Chae>/Mefv<tm5.1(MEFV)Chae> PMID:21600797
- Mmp9 (matrix metallopeptidase 9): Mmp9<tm1Tvu>/Mmp9<tm1Tvu> PMID:14764732
- Muc2 (mucin 2): Muc2<wnn>/Muc2<wnn> PMID:18318598
- Pou2af1 (POU domain, class 2, associating factor 1): Pou2af1<tm1Pjln>/Pou2af1<tm1Pjln> PMID:17568779
- Rad50 (RAD50 double strand break repair protein): Rad50<tm4.1Flv>/Rad50<tm4.1Flv> PMID:23569250
- Retnla (resistin like alpha): Retnla<tm1Mer>/Retnla<tm1Mer> PMID:19349464
- Rgs16 (regulator of G-protein signaling 16): Rgs16<tm1.1Drue>/Rgs16<tm1.1Drue> PMID:22593615
- Sirt7 (sirtuin 7): Sirt7<tm1Evbo>/Sirt7<tm1Evbo> PMID:18239138
- Socs4 (suppressor of cytokine signaling 4): Socs4<m1Nch>/Socs4<m1Nch> PMID:24809749
- Tmem219 (transmembrane protein 219): Tmem219<tm1(KOMP)Vlcg>/Tmem219<tm1(KOMP)Vlcg> PMID:27629921
- Tnfrsf21 (tumor necrosis factor receptor superfamily, member 21): Tnfrsf21<tm1Ddy>/Tnfrsf21<tm1Ddy> PMID:11485735
- Tnfsf13 (tumor necrosis factor (ligand) superfamily, member 13): Tnfsf13<tm1Pod>/Tnfsf13<tm1Pod> PMID:19016524
- Tslp (thymic stromal lymphopoietin): Tslp<tm1Sfz>/Tslp<tm1Sfz> PMID:23437132

Phenotype: increased interleukin-13 secretion
increase in the production or release of a cytokine synthesized by T-cells that produces proliferation, immunoglobulin isotype switching, and immunoglobulin production by immature B-cells, and appears to play a role in regulating inflammatory and immune responses
Identifier: MP:0008672
Synonyms: increased IL-13 secretion; increased IL13 secretion
Parent terms: is a abnormal interleukin-13 secretion
